# 3'-5'-DNA exonuclease activity (GO:0008296)

Organism: Homo sapiens
Source: miEAA, GO Annotations indirect mature

microRNAs (121):
hsa-let-7e-5p hsa-miR-1-3p hsa-miR-100-5p hsa-miR-103a-3p hsa-miR-1197 hsa-miR-1226-5p hsa-miR-1229-3p hsa-miR-124-3p hsa-miR-1245a hsa-miR-1264 hsa-miR-128-3p hsa-miR-1293 hsa-miR-1321 hsa-miR-135a-3p hsa-miR-153-5p hsa-miR-16-5p hsa-miR-17-5p hsa-miR-185-5p hsa-miR-1914-3p hsa-miR-1915-3p hsa-miR-193b-3p hsa-miR-210-5p hsa-miR-216a-3p hsa-miR-218-5p hsa-miR-24-3p
hsa-miR-27a-3p hsa-miR-27a-5p hsa-miR-27b-3p hsa-miR-2909 hsa-miR-30c-5p hsa-miR-31-5p hsa-miR-3155a hsa-miR-3155b hsa-miR-3175 hsa-miR-3184-3p hsa-miR-3184-5p hsa-miR-324-5p hsa-miR-329-3p hsa-miR-331-5p hsa-miR-335-5p hsa-miR-34a-5p hsa-miR-3609 hsa-miR-3612 hsa-miR-362-3p hsa-miR-3681-3p hsa-miR-3925-3p hsa-miR-3973 hsa-miR-423-5p hsa-miR-4252 hsa-miR-4278
hsa-miR-4434 hsa-miR-4483 hsa-miR-4510 hsa-miR-4516 hsa-miR-4634 hsa-miR-4651 hsa-miR-4678 hsa-miR-4722-3p hsa-miR-4726-3p hsa-miR-4739 hsa-miR-4756-5p hsa-miR-4779 hsa-miR-484 hsa-miR-5194 hsa-miR-520g-3p hsa-miR-520h hsa-miR-548ac hsa-miR-548ae-3p hsa-miR-548ah-3p hsa-miR-548ah-5p hsa-miR-548aj-3p hsa-miR-548am-3p hsa-miR-548aq-3p hsa-miR-548bb-3p hsa-miR-548d-3p
hsa-miR-548h-3p hsa-miR-548j-3p hsa-miR-548x-3p hsa-miR-548z hsa-miR-562 hsa-miR-5703 hsa-miR-597-5p hsa-miR-608 hsa-miR-6127 hsa-miR-6129 hsa-miR-6130 hsa-miR-6133 hsa-miR-650 hsa-miR-6512-3p hsa-miR-6720-5p hsa-miR-6727-3p hsa-miR-6734-5p hsa-miR-6738-5p hsa-miR-6752-3p hsa-miR-6760-3p hsa-miR-6764-5p hsa-miR-6769a-3p hsa-miR-6782-5p hsa-miR-6789-5p hsa-miR-6801-3p
hsa-miR-6805-5p hsa-miR-6810-3p hsa-miR-6824-5p hsa-miR-6834-5p hsa-miR-6840-3p hsa-miR-6846-5p hsa-miR-6848-5p hsa-miR-6849-3p hsa-miR-6858-3p hsa-miR-6878-5p hsa-miR-6882-5p hsa-miR-6890-3p hsa-miR-766-3p hsa-miR-7856-5p hsa-miR-7977 hsa-miR-8062 hsa-miR-8079 hsa-miR-8485 hsa-miR-92b-3p hsa-miR-935 hsa-miR-99a-5p
